# ZNF529 (zinc finger protein 529)

Organism: Homo sapiens
Source: ChEA3 tissue library, retina
Content: genes co-expressed with the factor in samples of this tissue

Co-expressed genes (300):
ZNF382, ZNF546, ZFP14, ZNF431, ZNF793, ZNF439, ZNF224, ZNF549, ZNF234, FAM227A, ZNF8, ZNF334, ZNF100, ZNF585A, ZNF527, GPR137C, ZNF493, ZNF814, ZNF826P, LINC02210, ZNF649, ZNF568, ZNF226, CEP43, ZNF419,
CTD-2554C21.2, ZNF430, TM2D3, LINS1, ZNF570, FBXL20, DZANK1, ZNF286B, ZNF548, POLR1HASP, AC024560.3, ZNF542P, ZNF587, STARD9, ZNF285, SEPTIN7P2, ZNF445, TMEM170A, ZNF840P, ZNF264, ZNF583, KRABD5, BCLAF3, STXBP4, ZNF780A,
ARL10, RP11-111M22.2, ZNF626, USP33, ZNF726, ZNF83, ZNF567, ZNF766, ARMCX4, LRRC57, ZNF429, ZNF891, ZNF333, CFAP70, CRLF3, ZDHHC15, HEMK2, ARPIN, ZNF506, DMAC2L, PIK3C3, EFHC1, ZNF43, DRC8, ZNF383,
SLC1A6, RIC3, ZNF37BP, C17orf75, DNAL1, ZNF562, LLNLF-187D8.1, GSDMB, ZNF788P, HUNK, SOCS7, ZNF663P, THUMPD1, TERF1, TBCK, ZNF480, ZSCAN30, ARIH1, ODF2L, GPALPP1, ZNF347, RNF115, ZNF225, CDKL5, RPS6KA5,
RPP14, DET1, CCDC180, ZNF677, ZNF471, CHRNA7, ZC3H8, INTU, L3MBTL1, ZNF280D, TUBGCP4, LRIG2, LRCH3, ZNF70, ZNF829, METTL6, ERI1, UNC80, ZNF785, NEXMIF, HINFP, ZNF253, ZNF426, ZNF624, MPV17L,
RYR3, RRN3P1, CCDC144BP, AK9, CARD8, ZNF557, ZMYM6, CACNA1A, ZNF566, ZNF154, ZNF765, ZNF605, ZNF441, ZNF397, DDHD1, ZNF675, CSPG4P12, KPNA5, RSKR, ZNF93, KANSL1L, FGF13, ZBTB8B, ZNF585B, SPEF2,
LYRM7, SCD5, ALG9, DZIP3, ZNF85, ZNF37A, ZNF558, AP4S1, PXYLP1, FSD2, S100PBP, ZNF667, LARGE1, FNTA, THAP6, USP32P1, KLF8, GATAD1, NBPF1, RP11-504P24.3, SLC25A40, DTWD1, ADCY10P1, TDRD9, PAK1,
TCEANC, ZNF519, CCDC90B, ZNF44, XKR4, ZNF571, ZNF160, HEMK1, TVP23A, ZNF66, HERC2P9, ZFP30, BMS1P1, GABPB2, ORC4, C12orf76, TEX9, LRP2BP, WDR31, KIN, TPTEP1, GSTM2, WDR89, FIRRM, GTF2IRD2,
C15orf40, RPL23AP82, ANKDD1A, ZNF284, ZNF614, ZNF19, GRIN2B, NTRK3, PDE10A, GFOD2, ZNF813, B4GALNT2, ATE1, ZNF790, CEP95, HIBCH, ZKSCAN3, FER, ZNF708, ZNF776, FAR2P1, PEAK1, GOLGA2P5, EPB41L4A, NDUFAF5,
NAIP, ZNF599, SMIM8, TPM3P9, SCAND2P, CCDC144NL, CFAP69, KATNAL2, ZNF789, FTO, FRA10AC1, ICE2, REL, NFX1, ZNF713, PLEKHA5, PPM1K, ZNF630, GTF2IP20, ZNF850, JAM2, ZNF491, ZBTB8A, CIBAR2, ABHD18,
DCDC1, CDKL3, FAM228B, MRPS31P5, ZNF773, ADAM32, EIF4E, LIN52, STK33, USP8, IFT81, C2orf92, CAPS2, TCEANC2, ASB3, AP000347.2, GTF2IP12, CYB5R4, ZNF714, GK5, KIAA1328, CECR7, PCDHA4, CYP46A1, AMN1,
FLVCR1, CACNA1C, PGBD2, RP11-437B10.1, CCDC30, FAM221A, HACD3, SLC35A5, ZNF490, TBC1D32, WDPCP, SLC25A53, CCDC66, BLOC1S6, ENTPD1, CDH8, CECR2, FSIP2, EIF4ENIF1, ACBD7, SHISA9, WDR72, ATP9B, MTND5P1, AR
